arrhythmogenic right ventricular cardiomyopathy
Homo sapiens, DISEASES (Jensen lab), knowledge channel; confidence from 1 to 5

An intrinsic cardiomyopathy that is characterized by hypokinetic areas involving the free wall of the right ventricle, with fibrofatty replacement of the right ventricular myocardium, with associated arrhythmias originating in the right ventricle and limited or no involvement of the left ventricle.

Identifier: DOID:0050431
Synonyms: Arrhythmogenic Right Ventricular Cardiomyopathy Dysplasia; Arrhythmogenic Right Ventricular Dysplasia; ARVC; ARVD; ARVD-C; CARDIOMYOPATHY, ARVC
Parent terms: is a intrinsic cardiomyopathy; is a congenital heart disease

Genes annotated directly: confidence 5, MedlinePlus (13):
CTNNA3, DES, DSC2, DSG2, DSP, JUP, LMNA, PKP2, PLN, RYR2, TGFB3, TMEM43, TTN
